# JL-1

Organism: Homo sapiens
Source: Harmonizome dataset Klijn et al., Nat. Biotechnol., 2015 Cell Line Gene Expression Profiles
Set type: cell line
Association: gene-cell line associations by differential expression of gene across cell lines
Measurement: gene expression by RNA-seq

cell line derived from pleura (Cancer Cell Line Encyclopedia)

High expression (572):
HTR2B, CEMIP, MANBA, PNMA2, USP40, PEAK1, SERPINE1, IQCK, ARMC9, HYCC1, GRAMD2B, TMEM131, RAPH1, EPG5, HJURP, TMEM44, GPR176, RETREG2, AQP11, TMEM200B, THBS3, SLIT2, EPHA4, FBXO36, MARCHF3,
TMEM87B, PAPPA, GPRC5B, TANC1, SPRN, LACTB, ZC3H8, IFT54, TRIP12, TNXB, METTL22, HRH1, ATP10D, CKAP2L, C2orf69, ZNF664-FAM101A, ABI3BP, NEK7, LACC1, RAD18, SCG5, ARNT2, FHIP2A, TRIO, CIART,
ASB1, TTL, MATN2, NT5C1B, SGO2, SPEG, ZNF641, AHI1, RTN4, MEGF6, PKD2, ARHGAP18, TMEM43, RPGRIP1L, OXSR1, MARCHF7, CEP55, NPHP1, BRD8, LMAN2L, KIF13A, TMEM237, CALHM2, ANTXR2, PERM1,
PLEKHA3, VPS37A, RAB3GAP1, PHTF2, BUB1, KRR1, EID3, ASAP1, CDH4, CEP89, MYLK-AS1, CFAP184, PODXL, FNIP1, KIF23, MYLK, SOD2, CEP43, GSPT1, STK25, CPPED1, RDH10, HDLBP, BBS10, ZBTB2,
STK36, CCDC127, COQ10B, ZDHHC2, DNAI4, KIF20A, LOXL2, AFAP1, SMARCAL1, HYI, EIF5A2, SLC23A3, APPL2, APP, CCDC74A, TMEM240, LOC100507156, SPOCK1, DUBR, MICAL2, CYBRD1, RGMB, SP100, ATP2C1, BBS5,
DRAM1, CFLAR-AS1, FLOT1, ATG7, FBXL19-AS1, UBE2F, DNAH11, LOX, MIR23AHG, KANSL3, MGARP, LRRFIP1, CUL4B, RECK, CKAP4, FLNC, RPS27L, RASA4B, ANKIB1, RIF1, UNC50, CENPE, RGMB-AS1, OXTR, SMYD3,
ZNF426, ZC3H7A, ITSN1, CPNE7, ATP13A3, KLF7, RASA4, SMAD7, TPBG, HAPSTR1, EFEMP2, ERFE, AGAP11, ALS2, SACK1D, BFAR, HSD3B7, GPC1, FKTN, OSBPL8, SSC5D, IFT22, UBA6, GTF2IRD1P1, PARD6G-AS1,
RAB3B, HERC4, COL6A1, LOC100506257, TOMM34, ASCC3, NUDT6, SLC20A1, FGF2, KIF24, LOC100288152, ANO6, PLXDC1, SFT2D3, ATG9A, POLK, RGS3, CFLAR, MAP1LC3B, RABGEF1, ZDHHC14, HIC1, OSBPL3, IL6ST, LOC145694,
NFIX, CAMK2D, REV1, GALNS, CCDC80, C1S, RBM43, CCDC148, CD44, TXNDC9, STXBP5-AS1, PCDHB14, CCNT2-AS1, KLF10, CFAP57, MAN2A1, LIAT1, FAM167A, MPZL1, COL6A2, VLDLR, CDAN1, FASTKD2, C4B_2, ATF7IP,
ITGA3, C4B, KNSTRN, SH3BGRL3, C4A, GPRASP1, HTR7P1, ERV3-1, LOC100132240, DCBLD2, NEK11, APBB2, ADGRE5, SLC4A7, DYNC1I2, RND3, CHD9, ANLN, SPATS2L, AIDA, TMEM185B, PDE5A, CFB, STX4, ABL2,
MAP3K20, GADD45A, PARP3, CHST5, RAB11FIP5, PLEKHN1, YIPF5, KIF20B, BUB3, FEZ2, JMJD1C-AS1, CENPI, CDCP1, PIK3C3, IFT38, CBLB, CUX1, CRIM1, TOR1B, SLC38A7, SNORD37, CCDC71L, ERCC3, MBOAT7, IER5,
ROR1, MT2A, DNAJC25, SHC1, TMEM231, LOC100652897, HEG1, DOCK5, MIR22HG, EHD2, GPER1, GPRASP3, TPST1, NAV3, SBSPON, MOK, POMT2, LRRC37A3, PRSS54, ZNF302, ATP6AP1L, CLIC4, GALNT18, ANXA5, C1R,
PAPSS2, ATF2, ATP11C, IKBIP, CUL3, FZD7, KIF14, SEPTIN10, STK11IP, SMAD3, NOTCH2, DNAH7, RAB8B, SEPTIN2, CYP20A1, WIPI2, CCNT2, ADAMTS6, ASPM, RASA1, CYB5D1, VASN, GPX8, LINC02693, KIF18A,
SLC6A9, LOC100133091, MPIG6B, MMADHC, CNIH3, BZW1, OSCP1, LOC654342, SH2D5, MAP3K20-AS1, NT5E, GLIPR1, NFIC, GCC2, DZANK1, LRRN4CL, STXBP5, PGBD3, NRP2, MYL5, PCDHB13, ARL4A, ACVR1, VAMP3, RIPOR1,
NRAV, ERCC4, NKX3-1, RUFY1, MBD5, SNTB2, ARHGAP11A, DNAJB4, DCUN1D3, ARPC2, SMPD4, ANAPC1, RIN2, GFPT2, HK1, MIR22, EXT1, IWS1, SLC4A3, ZBED11, DNAJC16, PCNX4, DNAH5, NBEAL1, NCKAP1,
ADAMTS7, GARIN1A, CAMK2A, SPC25, SLC38A2, LINC00630, SYNJ2, LRP1, SOCS5, TRIP13, GCNT1, PLA2G15, LOC654841, GBE1, ZDHHC7, THBS2, RASAL2-AS1, LOC100293044, MAP4, CCN1, ZNF367, MYLK2, LOC100133039, ABI2, CASP8,
MBNL2, MAP3K8, ARSK, DNMBP-AS1, SPG7, SLC22A4, CAMK2B, MUL1, CYLD, VTN, FHL2, SIPA1L3, ANKRD13A, TMEM60, ATP2B4, GIGYF2, ALDH1A3, IFT70A, LOC100506314, POLQ, B3GNT9, AVEN, GPR62, MAP4K4, MRC2,
RYR3, TCTN2, CEP170, FBXO2, ADAT1, NACC2, ITPR3, NDE1, ZNF117, PRNP, NEXN, PBX3, TSPAN5, DOCK11, KANK2, ZNF75A, DCAF17, PLOD2, GLB1L, LRRFIP2, COPS8, KIAA0753, PACRGL, DIS3L2, ZBTB1,
UBE2F-SCLY, NEK2, LOC728024, CENPA, ZNF35, RHEB, RUSC2, TRAK2, SERPINB8, EXOC3-AS1, LAG3, ZFR, MIR3682, STAT5A, MET, TNIK, MRNIP, KLF2, DAGLB, KCNC4, BMPR1A, C5orf34, SNORD58A, LOC100652999, QSOX1,
DPY19L1, POMZP3, MIR1229, PI4K2A, WDR19, SMC2, DNAJC10, SP3, TIGD1, CLIP1, MIER1, ITGAV, FSTL1, SCRN3, LOC100128130, MIR4700, FGFR1, TLK1, TMUB2, CDCA2, MGAT4B, GTF2H1, RBMS1, MAGI2, TUBA1C,
CALU, PDP1, NCOA7, ANTXR1, SLC12A7, SLC39A13, CDCA8, NCS1, SLC9A3-OT1, ALCAM, COPRS, FBXO5, MPHOSPH9, NEK10, YY2, RASAL2, TNFRSF6B, PDLIM5, NUSAP1, ADAM17, PRSS12, CCDC14, SOCS2, MFAP4, RCAN1,
GNA12, ZFP36L1, SEC22C, CENPL, TSLIG2, ADARB1, COL1A1, LHFPL2, KLF11, VAC14, LOC100130219, NT5C1B-RDH14, KLC3, LOC150776, KIRREL3, ATE1OSP, LRRC8D, PER1, RPE, POLR2B, ANKRD42, FGD6, CASC2, SERTAD2, TNPO1,
CNEP1R1, FAM24B-CUZD1, FBN1, BTD, TMEM248, WTAP, ZNF827, EIF4G3, THSD1, MT1E, SEC14L1P1, MALT1, TSPYL4, ZMAT3, SERINC1, NBPF14, ZNF850, PTPRM, RNF25, ST7L, PNCK, UAP1

Low expression (780):
DNAH1, KLHL26, MAMSTR, NIPSNAP1, ALAS1, IFI27L1, EAF2, SDF2L1, NPRL2, DNAJC3-DT, FUT2, FDX1, SIRT4, ATP5MG, PLIN5, ANXA9, PTGR2, CORO6, PPFIA3, NAGA, PRICKLE4, KBTBD6, FMO5, NDUFA12, TDRKH,
CACNA1I, LRRC28, SETD3, SMDT1, RNU2-1, NFRKB, RNU2-2, LOC100507002, ATP5MC3, HDAC1, DBT, SNX27, HELB, TLE6, DHTKD1, GPD1L, NAPSA, BAP1, PARP1, TMEM205, ABCD3, TEX19, OTUB2, MAGIX, MPI,
SKP1P2, SUCLG1, FOXN3-AS1, IDH2, FBXO16, SMAP2, DECR1, GCGR, KBTBD7, SRSF8, PDK3, CCDC6, ATP5MJ, TIRAP, FAM13A-AS1, NTHL1, DLAT, PSD, SLC25A15, TNNC1, HSD17B8, TAB1, ACP6, SNRPD3, HMBS,
MINDY1, C19orf73, USP28, MRPS31, TMEM14A, PPM1N, IPMK, GGA1, CIMAP2, STAC2, FRAT2, GLRX5, UQCR10, C9orf152, ME1, KAZALD1, PRR14L, SLC39A4, LOC100507670, BPNT1, H2AC12, C11orf16, LOC729088, TCN2, KBTBD3,
MAPK3, RAB20, AIP, FGFBP3, LOC730081, CCNK, ZNF780A, CRKL, ERG28, ZNF691, CISD1, DDX24, FRK, SLC15A2, KLHL31, SCRN2, CDK2AP2, DPAGT1, SERPINE3, ARCN1, TIGD4, KASH5, C17orf100, ENGASE, C22orf15,
RTCA-AS1, SREBF2, ASCC2, VPS72, TPTE2P5, THSD1P1, ZNF230, FOXRED1, CAMKMT, UBE2D1, PROZ, MUC4, ZNF439, RTBDN, BCDIN3D-AS1, FRRS1, TLCD4-RWDD3, SOWAHD, MIR3656, MTFP1, TIMM8B, BNIPL, IDI1, ASAH2B, ISOC1,
SIVA1, ACTA1, POLR2G, PKLR, NDUFA5, FAM135A, PLA2G6, RASGRP4, NUDT5, LOC100049716, NKAPP1, PUS3, SULT2B1, AGL, ATPAF2, CMBL, NDUFB8, ACO2, IQUB, PRCP, LRIF1, POLR3GL, LIN7B, MIR621, ACVR2B,
UCHL3, ABCB7, MIR611, SLC35D4, TRAPPC4, TMEM258, DRG1, PRDX4, UBE2O, TRMT13, CCNI2, OCIAD2, SAP18, RPL5, PI4KA, LOC100507250, THOC3, RPS6KA5, TBCCD1, SAMM50, GALT, KLHL35, UBE3D, TBX6, TEX14,
MGST1, ATP5MC1, ZNF485, WDR38, VWA1, SNU13, CCDC12, MAP2K6, KRTCAP2, MREG, EIF3D, PSMD4, PROSER1, LOC100289361, SAMD13, SMARCD2, BCDIN3D, LMTK3, RPS25, EI24, FLYWCH2, GNE, RPS19BP1, KLRG1, ASB13,
ZNF395, C4orf33, COG6, LOC283588, MCEE, TWF2, TXNDC16, FGD4, GTF3A, TMEM253, WAS, NDUFA6-DT, ZNF235, HDHD5, RENBP, ATP6V0A1, ARF1, TMC8, NDUFA3, TOP2B, HYKK, LYSET, MIR4315-2, A1BG, DCPS,
ECSIT, TM9SF2, HCN3, CHAD, PHF5A, GSKIP, POLR1D, TMEM161A, ZBTB42, SERGEF, SHKBP1, GPX2, L2HGDH, ZNF589, RPIA, FAM229B, PAPSS1, PRUNE1, LINC01816, GDPGP1, DENND11, PAPOLA, RBM20, CGN, HAP1,
CYP2R1, YIF1A, PLS1, POFUT3, TMEM134, PAXX, OBI1, UBL3, MAST1, LARS2, RPS10P7, DCUN1D5, ARRB2, DPM3, UBAC2-AS1, RBM17, NUP58, SLC48A1, UBE4A, SLC68A1, PRODH, HIBCH, ATG9B, OXSM, ACSF2,
ALAD, SLC37A4, AQP3, ALG9, TMC3, SMIM45, UNC5CL, NFXL1, LIPE, SLC44A4, ESD, CDNF, UFD1, NDUFB1, CTPS2, UBE2E1, SLC2A12, SDHD, IDI2-AS1, ZMAT5, SMARCB1, EIF3L, SNORD67, LMAN2, GM2A,
PRICKLE3, RASIP1, UBR7, TXN2, BMS1, ATP5PO, USP18, RNF2, AMDHD1, FAM234B, DLG2, PLEKHA8, PODXL2, CDIN1, PPCDC, TAF8, PPM1K, AP1B1, MIF-AS1, BPHL, DHCR24, RABGAP1L, FBXO46, NIPA2, RAB4A,
PIGP, ETFA, SCPEP1, USPL1, DGCR6L, DSCC1, SCD, H2BC7, ZBTB44, LOC643770, H2AC13, TFAM, OTX1, RRP7A, FAM120A2P, GNPNAT1, LBR, MIF, HYAL1, DGLUCY, GMDS, ATP23, FKBP14, TGDS, TOGARAM2,
TMEM145, WBP2, FZD3, SLC18B1, GRIN2D, MRPL57, VIPR1, RPS16, LOC728730, COMMD6, MTMR4, ACAT1, HIC2, HSD17B10, BRWD3, PECR, TMEM135, GGACT, GCLC, CTH, KLHL8, AK7, SIGIRR, HERC3, AGTPBP1,
CCDC152, PITPNC1, SNHG33, LMCD1, SIDT1, SEPTIN6, WDR91, TMEM97, POLR2F, MCM10, MVK, C14orf93, SLC5A4, LOC729737, WASH2P, EFCAB11, LAGE3, HMGCR, PPP1CA, XBP1, DNAJC3, EHHADH-AS1, LGMN, DHRS13, CHKB-DT,
MSRB1, LOC100147773, NFKBIB, ALG1L1P, ANKRD19P, LOC100506354, YME1L1, ATP7A, VWA8, PIGS, GMDS-DT, POLDIP3, RFX5, C11orf71, B4GALT3, OPLAH, HNRNPF, CINP, EXOSC5, PAFAH1B3, MEGF9, MMD, ABI1, LOC100652894, CALM1,
DNASE2, SEC61A2, LARP4B, POLR1H, DDX6, HOMER1, RANBP17, ZC3H10, RAB40B, RTN2, CHCHD7, TMEM45B, LTBP4, BRI3BP, MCCC1, FDPS, NR6A1, ENSA, IGSF8, ATP5F1C, ENDOD1, SNAP29, VMO1, LOC100506286, SDHAF3,
ENTPD3, COX5A, NDUFB10, SNX2, SLC25A19, XPNPEP1, C22orf39, HSPBAP1, CBX8, NCAPH2, SIDT2, NFATC4, C3orf18, GDI2, MTA1, VRK1, SYT2, RNF214, GGT7, SPTSSA, SLC2A1-DT, EWSR1, RNFT2, HNRNPA1P10, TSLIG3C,
TECR, SLC4A9, CDPF1, VWA5A, HERC5, GPATCH1, ZNF774, GDPD1, PPIL2, PCCB, LOC100506127, GMCL1, ALDH5A1, WDR82, RBX1, BDH1, MARCHF9, ZNF687, PLIN2, ITPK1, AASDHPPT, TMTC4, LYSMD4, RSPH9, SPRY1,
KCNK6, TMEM169, STPG3, RWDD3, GALR2, ESAM, GALM, MTPAP, TSC22D3, HYOU1, ACAD8, LOC100507546, ARHGAP12, VPS11, PTS, ST6GALNAC4, HLA-DMB, CRHR1, CHADL, STK24, AMN, DRC12, ZNF70, ZSCAN31, DCAF13,
GTF2A1, GMFG, EML2, RNPC3, SCAMP5, PDSS1, RIPK2, LINC03040, CPEB3, CABP7, SERPINB9, UNC13A, HMGB1, SECISBP2, GOLGA5, FAM13A, CCDC22, SYNE3, SYP, PHYH, DIS3, SF3A1, ZNF792, RPS3, LOC113230,
PIGA, RPL18, RFESD, UNC13B, PPP2R5A, DHRS4L2, SAMHD1, PMS2P4, SEPHS1, PRKAB2, C2CD2L, THEM4, TAF3, PPP4R3A, EHHADH, PATZ1, TRMT61A, ANKRD16, PHOX2A, CRYGS, ACKR2, EBP, NR4A1, OSR2, TLDC2,
INTS6L, XPA, CCDC167, SEPTIN8, MYCBP2, RXYLT1, RGS14, NKIRAS1, CC2D2B, C10orf95-AS1, GTPBP4, FHDC1, ZBED4, ARF2P, PRR19, USP6NL, RBFOX3, NHP2, NRGN, CFAP68, PDCD4-AS1, ECE2, COG3, AKAP1, FAAHP1,
GET1, PAPOLG, NUP50, DENND1C, ACOT13, GPLD1, GPANK1, NFIA, SELENOM, PMVK, HDHD3, SEC11C, SPATA6L, CES3, DNAJC12, HK2, MIEF1, NDUFC2-KCTD14, LOC100131564, RPUSD4, TPP2, CPM, SASS6, USP2, GPR180,
MT-ND6, ITPKB, STARD5, CWF19L2, SUCLA2, HINFP, SNRNP25, CREB3L4, WNT10B, HNRNPA1L2, SLC25A30, SOS1-IT1, CTSV, LOC100288846, TOMM22, RYR1, C10orf95, CCDC126, SMYD2, SELENOP, MT-CO2, COMMD3, RUNDC3A, DCAF5, CCDC88B,
GGH, SKIDA1, RTCB, MGST2, MEN1, WAC, BOLA3, SRRD, ATXN3, SLC35F2, TMEM52, PREP, CSTF2T, SEC16B, FRAT1, ESPN, NFE2, DNAJB11, ZNF74, SLC25A23, ALOX12B, SCO2, CDC123, UBAC2, CPSF2,
SERF2-C15ORF63, AKT1, DNPH1, LAMTOR4, TMEM123, MTRR, UBL5, TUBGCP3, RGL3, GTPBP1, FDFT1, ZW10, PTER, RUMY4, GSR, SPATA2L, LINC01311, ALG12, PLEKHH1, RTKN, PRRG2, TMEM218, GALK2, LOC344967, CHCHD6,
LINC01023, TRPT1, TMEM144, RPUSD3, CYP1A1, RBM22, TRIM9, RPS6KA1, COQ8B, RNASEH2B, STX18-AS1, THYN1, CC2D1A, RSU1, ETV3, NRL, TOB1-AS1, HSD17B4, TBC1D22A, GIPR, GRAMD1C, NAXD, DR1, CNFN, TSEN54,
FAM186B, PAIP2B, COX7B, RNF157-AS1, PCYOX1L, PEX11G, TATDN3, RNF113A, PCCA, PRX, TERT, LOC399900, TRAPPC9, SLC71A1, DDC, SYMPK, ECH1, ZNF385C, PLAGL1, RN7SL1, SLC27A5, ING1, GNPAT, WDR31, ACTR5,
LOC391322, CHRNA3, CPT2, SRPRA, CCS
